Gene list: USP10
Species: Homo sapiens
Database: Harmonizome dataset NURSA Protein-Protein Interactions
Description: ubiquitin specific peptidase 10. Ubiquitin is a highly conserved protein that is covalently linked to other proteins to regulate their function and degradation. This gene encodes a member of the ubiquitin-specific protease family of cysteine proteases. The enzyme specifically cleaves ubiquitin from ubiquitin-conjugated protein substrates. The protein is found in the nucleus and cytoplasm. It functions as a co-factor of the DNA-bound androgen receptor complex, and is inhibited by a protein in the Ras-GTPase pathway. The human genome contains several pseudogenes similar to this gene. Several transcript variants, some protein-coding and others not protein-coding, have been found for this gene. [provided by RefSeq, Jan 2013] (NCBI Entrez Gene Database, 9100)
Link: http://www.ncbi.nlm.nih.gov/gene/9100
Set type: interacting protein
Association: protein-protein associations by co-occurrence of proteins in complexes recovered using IP-MS
Measurement: protein complex by immuno-precipitation followed by mass spectrometry

Genes (6):
CAPRIN1 ACTBL2 DIAPH1 LIMK1 PSMF1 CUL1
